Organism: Homo sapiens
Source: MSigDB 2026.2.Hs, GO biological process

Members (58):
- MIR675 (microRNA 675)
- RANBP3L (RAN binding protein 3 like)
- GSK3B (glycogen synthase kinase 3 beta)
- CHRD (chordin)
- MIR203A (microRNA 203a)
- MIR125B1 (microRNA 125b-1)
- TMEM64 (transmembrane protein 64)
- DLK1 (delta like non-canonical Notch ligand 1)
- MIR208A (microRNA 208a)
- MEN1 (menin 1)
- RIOX1 (ribosomal oxygenase 1)
- MIR100 (microRNA 100)
- MIR24-1 (microRNA 24-1)
- CDK6 (cyclin dependent kinase 6)
- TWIST2 (twist family bHLH transcription factor 2)
- MIR30B (microRNA 30b)
- RORB (RAR related orphan receptor B)
- NOCT (nocturnin)
- FGF23 (fibroblast growth factor 23)
- LIMD1 (LIM domain containing 1)
- MIR138-1 (microRNA 138-1)
- NOTCH1 (notch receptor 1)
- MIR214 (microRNA 214)
- PTEN (phosphatase and tensin homolog)
- TMEM53 (transmembrane protein 53)
- MIR93 (microRNA 93)
- MIR17 (microRNA 17)
- TRPM4 (transient receptor potential cation channel subfamily M member 4)
- MIR9-1 (microRNA 9-1)
- CITED1 (Cbp/p300 interacting transactivator with ED-rich tail 1)
- MIR140 (microRNA 140)
- MIR18A (microRNA 18a)
- PPARG (peroxisome proliferator activated receptor gamma)
- NBR1 (NBR1 autophagy cargo receptor)
- LRP5 (LDL receptor related protein 5)
- SUFU (SUFU negative regulator of hedgehog signaling)
- MIR205 (microRNA 205)
- GREM1 (gremlin 1, DAN family BMP antagonist)
- MIR320A (microRNA 320a)
- SMURF1 (SMAD specific E3 ubiquitin protein ligase 1)
- TNF (tumor necrosis factor)
- SOX9 (SRY-box transcription factor 9)
- AREG (amphiregulin)
- TWIST1 (twist family bHLH transcription factor 1)
- CRIM1 (cysteine rich transmembrane BMP regulator 1)
- SMAD6 (SMAD family member 6)
- HDAC7 (histone deacetylase 7)
- SKI (SKI proto-oncogene)
- VEGFC (vascular endothelial growth factor C)
- PTCH1 (patched 1)
- ERFE (erythroferrone)
- TNFAIP6 (TNF alpha induced protein 6)
- NOG (noggin)
- SEMA4D (semaphorin 4D)
- BAMBI (BMP and activin membrane bound inhibitor)
- MIR106A (microRNA 106a)
- IPO7 (importin 7)
- MIR98 (microRNA 98)

Gene list: GOBP_NEGATIVE_REGULATION_OF_OSTEOBLAST_DIFFERENTIATION
negative regulation of osteoblast differentiation
Exact source: GO:0045668
